Organism: Caenorhabditis elegans
Source: WormEnrichr library GO Biological Process GeneRIF
Set type: genes linked to the term through PubMed papers that mention both

Genes (28):
- selt-1.2 (Thioredoxin reductase-like selenoprotein T homolog selt-1.2)
- casy-1 (Calsyntenin C-terminal domain-containing protein;Secreted calsyntenin-1)
- sid-1 (Systemic RNA interference defective protein 1)
- mcu-1 (Calcium uniporter protein, mitochondrial)
- crim-1 (Cysteine-rich motor neuron 1 protein;Cysteine-rich motor neuron 1 protein-like)
- rei-1 (Guanine nucleotide exchange factor rei-1)
- dlg-1 (Disks large homolog 1)
- srp-2 (Serpin domain-containing protein)
- dnc-1 (Dynactin subunit 1;Dynein associated protein domain-containing protein)
- dhc-1 (Dynein heavy chain, cytoplasmic)
- dlk-1 (Mitogen-activated protein kinase kinase kinase dlk-1)
- unc-87 (Protein unc-87)
- cla-1 (Protein clarinet)
- nduf-7 (putative NADH dehydrogenase)
- calu-1 (EF-hand domain-containing protein;Reticulocalbin-3)
- acn-1 (Inactive angiotensin-converting enzyme-related protein)
- kvs-4 (BTB domain-containing protein;putative voltage-gated potassium channel subunit kvs-4)
- mod-5 (Transporter)
- selt-1.1 (Thioredoxin reductase-like selenoprotein T homolog selt-1.1)
- nhx-2 (Na(+)/H(+) exchanger protein 2)
- dat-1 (Sodium-dependent dopamine transporter)
- sod-1 (Superoxide dismutase)
- rab-11.1 (Ras-related protein rab-11.1)
- isp-1 (Cytochrome b-c1 complex subunit Rieske, mitochondrial)
- pbo-1 (EF-hand domain-containing protein)
- swip-10 (Metallo-beta-lactamase domain-containing protein 1)
- sar-1 (Small COPII coat GTPase SAR1)
- unc-101 (AP-1 complex subunit mu-1-I;MHD domain-containing protein)

Gene list: amino acid transport (GO:0006865)
